# Tindal

Organism: Homo sapiens
Source: DSigDB
Evidence: approved drug, PubChem bioassay activity

Targets (1):
- AHR (aryl hydrocarbon receptor): AhR Potency (uM) 32.2305 uM
